Organism: Canis lupus familiaris
Source: Gene Ontology annotations
Aspect: molecular function
Evidence codes: IBA biological aspect of ancestor; IEA electronic annotation

Genes annotated directly (2):
- TLCD3B (TLC domain containing 3B): enables, IBA; IEA
- CERS3 (ceramide synthase 3): enables, IEA

Genes annotated directly: enables, IEA; IBA (5):
- CERS1 (ceramide synthase 1)
- CERS2 (ceramide synthase 2)
- CERS4 (ceramide synthase 4)
- CERS5 (ceramide synthase 5)
- CERS6 (ceramide synthase 6)

GO term: sphingosine N-acyltransferase activity
Catalysis of the reaction: acyl-CoA + sphingosine = CoA + N-acylsphingosine.
Identifier: GO:0050291
Synonyms: ceramide synthase activity; dihydroceramide synthase activity
Parent terms: is a acyltransferase activity, transferring groups other than amino-acyl groups
